abnormal kidney capsule morphology
Mus musculus, Mouse Genome Informatics, Mammalian Phenotype annotations of single-gene genotypes

any structural anomaly of the tough fibrous layer surrounding the kidney which is covered in a thick layer of perirenal adipose tissue that functions to provide some protection from trauma and damage

Identifier: MP:0011383
Synonyms: abnormal renal capsule morphology
Parent terms: is a abnormal kidney morphology

Genes whose perturbation gives this phenotype (1):
- Ptgs2 (prostaglandin-endoperoxide synthase 2): Ptgs2<tm1Unc>/Ptgs2<tm1Unc> PMID:8521477
